Organism: Mus musculus
Source: MSigDB 2026.2.Mm, Mammalian Phenotype Ontology

Members (9):
- Ntmt1 (N-terminal Xaa-Pro-Lys N-methyltransferase 1)
- Lpar4 (lysophosphatidic acid receptor 4)
- Fxr1 (FMR1 autosomal homolog 1)
- Lif (leukemia inhibitory factor)
- Dll1 (delta like canonical Notch ligand 1)
- Psen1 (presenilin 1)
- Gpr4 (G protein-coupled receptor 4)
- Cxcr4 (C-X-C motif chemokine receptor 4)
- Cxcl12 (C-X-C motif chemokine ligand 12)

Set: MP_ABNORMAL_SKIN_VASCULATURE_MORPHOLOGY
any structural anomaly of the network of tubes that carries blood through the skin
Exact source: MP:0014273
